Organism: Homo sapiens
Source: Rat Genome Database disease ontology annotations
Evidence codes: EXP inferred from experiment; IAGP association of genotype and phenotype; IDA direct assay; IEA electronic annotation; IEP expression pattern; IMP mutant phenotype; ISO sequence orthology; ISS sequence or structural similarity

Genes annotated directly (190):
- ABCA1 (ATP binding cassette subfamily A member 1): EXP from CTD PMID:19878707 | ameliorates, ISO PMID:19878707
- ABCB1: ISO PMID:17135344
- ABCC2: ISO PMID:17135344
- ABCC3: ISO PMID:17135344
- ABCG1 (ATP binding cassette subfamily G member 1): EXP from CTD PMID:19878707; ISO PMID:19878707
- ACAT1 (acetyl-CoA acetyltransferase 1): EXP from CTD PMID:19878707; ISO PMID:19878707
- ACE: EXP from CTD PMID:10099885; IAGP PMID:20149750; IEA from GAD PMID:15118671 | susceptibility, IAGP PMID:16385653 | treatment, ISO PMID:14586729
- ADIPOQ: EXP from CTD PMID:19539174; ISO PMID:24028144
- ADIPOR1: EXP from CTD PMID:19539174; ISO PMID:24028144
- ADIPOR2: ISO PMID:24028144
- ADRB2: IDA PMID:9730702
- AGER: IEP PMID:21822023
- AGT (angiotensinogen): IEA from GAD PMID:15118671
- AGTR2 (angiotensin II receptor type 2): IAGP PMID:20149750; ISO PMID:19212419
- ALB: EXP from CTD PMID:11938814 | disease progression, IEP PMID:11849406
- APOA1: IEP PMID:18079481; IEP PMID:22515595 | treatment, ISO PMID:20488818
- APOC2: IEP PMID:8139482
- APOC3: IEP PMID:10822722; IEP PMID:8139482
- APOE: IEP PMID:21332332; ISO PMID:21705678
- ARG2 (arginase 2): ISO PMID:16809898
- BCL2 (BCL2 apoptosis regulator): treatment, ISO PMID:20424483
- BDKRB1: IEP PMID:10604543 | resistance, IAGP PMID:9555662
- BECN1: ISO PMID:24090408
- BGLAP: IEP PMID:20845051; ISO PMID:17365904
- BNIP3: ISO PMID:24090408
- C6: severity, ISO PMID:11912252
- CASR: IEP PMID:17537980
- CAT: EXP from CTD PMID:16518626; ISO PMID:20007347
- CBR1: EXP from CTD PMID:26282591
- CCL2 (C-C motif chemokine ligand 2): EXP from CTD PMID:19420110; ISO PMID:12080327 | susceptibility, IAGP PMID:17982227 | treatment, ISO PMID:18797164
- CCL3: IEP PMID:22613545
- CCL5: ISO PMID:19535570
- CCR1: ISO PMID:22916017
- CCR5: ISO PMID:19535570
- CD2AP: ISS from MouseDO
- CD40 (CD40 molecule): severity, IEP PMID:20846521 | treatment, IDA PMID:12941150
- CD40LG: IEP PMID:19019166
- CD46: IAGP from ClinVar PMID:25741868
- CD68: EXP from CTD PMID:19539174
- CFB: ISO PMID:17522263 | severity, IEP PMID:1837062
- CFI (complement factor I): IAGP from ClinVar; IAGP from ClinVar PMID:24036952; IAGP from ClinVar PMID:28492532
- CHGA: IAGP PMID:18235090; IEP PMID:20730520
- COL1A1: IEP PMID:25782334
- COL3A1: IAGP PMID:19424605
- COL4A3: IAGP PMID:19357112
- COL4A4: IAGP from ClinVar PMID:12028435; IAGP PMID:19357112; IAGP from ClinVar PMID:25741868
- COL4A5: IAGP from ClinVar PMID:12028435
- COQ8B: IAGP from ClinVar PMID:17576681; IAGP from ClinVar PMID:25741868
- CPT1A: EXP from CTD PMID:19878707; ISO PMID:19878707
- CRB2: IAGP from ClinVar PMID:25557779
- CRP: EXP from CTD PMID:19539174 | disease progression, IEP PMID:22865783
- CSF1 (colony stimulating factor 1): IEP PMID:11340249
- CTLA4: IAGP PMID:15708894
- CTNS (cystinosin, lysosomal cystine transporter): IAGP from ClinVar PMID:12204010
- CXCR1: IEP PMID:20649681
- CXCR2: IAGP PMID:23615182
- CYBA: EXP from CTD PMID:19420110; ISO PMID:19420110
- CYBB: EXP from CTD PMID:19420110; ISO PMID:15550752
- CYP1A1: IAGP PMID:23619522; ISO PMID:12039987
- CYP2B6: EXP from CTD PMID:15248218
- CYP2C18: ISO PMID:11158222
- CYP2C19: EXP from CTD PMID:15248218
- CYP2C8: IAGP PMID:18769365
- CYP2C9 (cytochrome P450 family 2 subfamily C member 9): ISO PMID:11158222; ISO PMID:8531418
- CYP3A4: ISO PMID:12039987
- DDC (dopa decarboxylase): ISO PMID:19167406
- DGKE (diacylglycerol kinase epsilon): IAGP from ClinVar PMID:23274426
- DRD1: treatment, ISO PMID:18402547
- DRD2: IAGP PMID:18366720
- EDN1: ISO PMID:8441230
- ENPP1: IAGP PMID:18184924
- EPHX2: disease progression, ISO PMID:20694143
- EPO: EXP from CTD PMID:16707910
- EPOR: ISO PMID:27468524
- F2: treatment, ISO PMID:22473220
- F5: IAGP PMID:19520684
- FABP1: EXP from CTD PMID:19878707 | ameliorates, ISO PMID:19878707
- FABP2: IAGP PMID:16249461
- FASN: EXP from CTD PMID:19878707
- FCGR2B: IEP PMID:15266033
- FGB: treatment, IAGP PMID:19352213
- FN1: IEP PMID:6665521
- GATA3: EXP from CTD PMID:26970513; IAGP from ClinVar PMID:25741868
- GATM: IAGP from ClinVar PMID:25741868
- GCKR: IMP PMID:21980298
- GHRL: IEP PMID:18809976
- GLIS2: IAGP from ClinVar
- GLO1: severity, IAGP PMID:20185929
- GSR: IEP PMID:20181004; IEP PMID:6463365
- GSTM1: IAGP PMID:24339523
- GSTT1: susceptibility, IAGP PMID:15492856
- GTPBP4: ISO PMID:11316846
- GUCA2B: EXP from CTD PMID:15780094
- HAMP: EXP from CTD PMID:16929540; IEP PMID:19212416; ISO PMID:20631677
- HBEGF: EXP from CTD PMID:21937979
- HMGCR: EXP from CTD PMID:19878707; ISO PMID:19878707; ISO PMID:21119529
- HMOX1: EXP from CTD PMID:22622455
- ICAM1: ISO PMID:20820841
- IGF1: EXP from CTD PMID:10198369
- IL1A: IAGP PMID:12631337; IAGP PMID:12837270
- IL1B: ISO PMID:20199183; ISO PMID:22031851
- IL1RN (interleukin 1 receptor antagonist): IAGP PMID:12837270; IAGP PMID:20551628; IEP PMID:16556139 | disease progression, IAGP PMID:17224277 | susceptibility, IAGP PMID:16766392
- IL20: IEP PMID:18639518
- IL6: EXP from CTD PMID:19539174
- INSIG2: ISO PMID:19878707
- INVS: IAGP from ClinVar PMID:25741868
- IQCB1: IAGP from ClinVar PMID:15723066
- IRS1 (insulin receptor substrate 1): ISO PMID:22942179
- ITGA8 (integrin subunit alpha 8): IAGP PMID:18277079
- ITGB3: IAGP PMID:19368146
- KEAP1: ISO PMID:20007347
- KL: IEP PMID:11162628; ISO PMID:9731228
- KLK1: IAGP PMID:11849458
- LCAT: ISO PMID:15280162
- LCN2: onset, IEP PMID:22542304
- LEP: IEP PMID:9294834
- LIPC: ISO PMID:8636395
- LMX1B: IAGP from ClinVar
- LPIN1: ISO PMID:14718385
- LPL: ISO PMID:22009636
- LRP2: ISO PMID:15266031
- MBL2: IAGP PMID:16801331
- MLXIPL: EXP from CTD PMID:19878707 | ameliorates, ISO PMID:19878707
- MMP1: severity, IAGP PMID:19221176
- MMP10: IEP PMID:19886850
- MMP2 (matrix metallopeptidase 2): IEP PMID:19886850
- MMP3: severity, IAGP PMID:19221176
- MPO: disease progression, IDA PMID:20638167
- MSC: susceptibility, IAGP PMID:19929986
- MSR1: EXP from CTD PMID:19878707
- MT-TL1: IAGP from ClinVar PMID:10799437
- MTHFR: IAGP PMID:25664255 | severity, IAGP PMID:14737040 | susceptibility, IAGP PMID:17899317; IAGP PMID:19520684
- MTOR: treatment, ISO PMID:22427849
- MYH9: EXP from CTD PMID:18794854; IAGP PMID:18794854; IAGP PMID:19177153; 3 more
- NAT2: ISO PMID:20007296
- NCF1: EXP from CTD PMID:19420110
- NFKB1: EXP from CTD PMID:19420110
- NGF: EXP from CTD PMID:24244623 | treatment, IDA PMID:19169037
- NHERF1: IAGP from ClinVar PMID:25741868
- NOS1: ISO PMID:17200156 | treatment, ISO PMID:23185775
- NOS3: ISO PMID:18089446 | susceptibility, IAGP PMID:12701818
- NOX4: EXP from CTD PMID:19420110
- NPHS1: disease progression, ISO PMID:19389856
- NPPB: IEP PMID:7606877
- NPPC (natriuretic peptide C): IEP PMID:8117275; IEP PMID:8743538
- NR3C1: ISO PMID:18591458
- OCRL: IAGP from ClinVar PMID:19390221
- OLR1: ISO PMID:12661921
- PAX2: EXP from CTD PMID:16631587
- PGF: ISO PMID:16543713
- PKD1: IAGP from ClinVar PMID:11115377; IAGP from ClinVar PMID:17582161; IAGP from ClinVar PMID:25741868
- PKHD1: IAGP from ClinVar PMID:16133180
- PLA2G7: IEP PMID:16421163
- PLAU: IEP PMID:19926968; ISO PMID:15506291 | severity, IEP PMID:22683425 | treatment, IDA PMID:17869326
- PLAUR: IEP PMID:19926968
- POC1A: IAGP from ClinVar PMID:25741868
- POSTN: ISO PMID:22167593
- PPARA: EXP from CTD PMID:19878707
- PPARG: disease progression, IAGP PMID:18467141
- PTGS1: EXP from CTD PMID:19420110
- PTGS2: EXP from CTD PMID:19420110
- PTH: ISO PMID:23548814 | severity, IEP PMID:23243213
- RELA: EXP from CTD PMID:19420110; ISO PMID:18077597
- RETN: EXP from CTD PMID:19539174 | severity, IEP PMID:22421264
- RNLS: IEP PMID:15841207
- SCAF1: ISO PMID:19878707
- SCAP: multiple interactions, ISO PMID:19878707
- SCARB1: EXP from CTD PMID:19878707 | ameliorates, ISO PMID:19878707
- SERPINE1: EXP from CTD PMID:19420110 | treatment, ISO PMID:26903149
- SLC22A2: ISO PMID:12110012; ISO PMID:23280877
- SLC34A1 (solute carrier family 34 member 1): ISO PMID:15452708
- SLC9A5: resistance, IAGP PMID:10642288
- SOAT2: ISO PMID:12217884
- SREBF1: EXP from CTD PMID:19878707
- SREBF2: EXP from CTD PMID:19878707; ISO PMID:16814791
- TBX21: EXP from CTD PMID:26970513
- TGFB1: EXP from CTD PMID:19420110; ISO PMID:10919844
- THBD: IEP PMID:21873362; ISO PMID:22129968
- TLR2: IEP PMID:20729266
- TLR4: IEP PMID:20729266
- TMEM67: IAGP from ClinVar PMID:25741868
- TNF: EXP from CTD PMID:19539174; IEP PMID:22266663
- TNFRSF11B: severity, IEP PMID:21479768
- TNFRSF1A: IEP PMID:22266663
- TNFRSF1B: IEP PMID:22266663
- UCP2: IAGP PMID:18242170 | susceptibility, IAGP PMID:19406964
- UMOD: IAGP from ClinVar; IAGP from ClinVar PMID:12414825; IAGP from ClinVar PMID:22237754
- VWF: IEP PMID:22091998 | disease progression, IDA PMID:22189209 | treatment, IDA PMID:21378155
- WT1 (WT1 transcription factor): IAGP from ClinVar PMID:15665984
- ZMIZ1: susceptibility, IAGP PMID:19929986

Shown not to apply (6):
- BDKRB1 : no association, IAGP PMID:10809796
- IL1A : no association, IAGP PMID:20551628
- IL1B : no association, IAGP PMID:20551628
- MMP1 : no association, IAGP PMID:22401717
- MTHFR : no association, IAGP PMID:19520069
- SELL (selectin L): no association, IAGP PMID:22119815

Disease: end stage renal disease
A chronic kidney disease is characterized by non-functioning kidneys, as the final stage in chronic kidney disease.
Identifier: DOID:783
Synonyms: chronic kidney failure; end stage kidney disease; end stage renal failure; ESRD; STAGE 5 CHRONIC KIDNEY DISEASE
Parent terms: is a chronic kidney disease
Child terms with annotated genes: Frasier syndrome (1)
